# signal peptidase complex

Organism: Candida albicans SC5314
Source: Gene Ontology annotations
Aspect: cellular component
Evidence codes: IBA biological aspect of ancestor; IGI genetic interaction

A protein complex that is located in the endoplasmic reticulum membrane and cleaves the signal sequence from precursor proteins following their transport out of the cytoplasmic space.

Genes annotated directly (3):
- CAALFM_CR00990WA (signal peptidase complex catalytic subunit): part of, IBA
- SPC2 (signal peptidase complex subunit): part of, IBA
- SPC3 (signal peptidase complex subunit): part of, IGI with SGD:S000004056 PMID:15300682; IBA

Identifier: GO:0005787
Parent terms: is a membrane protein complex; is a endoplasmic reticulum protein-containing complex; is a serine-type endopeptidase complex; part of endoplasmic reticulum membrane
